Set: hyperpituitarism
Species: Homo sapiens
Database: Harmonizome dataset HPO Gene-Disease Associations
Link: http://compbio.charite.de/hpoweb/showterm?id=HP:0010514
Set type: phenotype
Association: gene-phenotype associations by mapping disease genes to disease phenotypes
Measurement: association by data aggregation

Genes (31):
AGPAT2 AIP AR BSCL2 CAV1 CDKN1B CNBP CYP11A1 DCAF17 FMR1 FOS FOXL2 FSHR GNAS HFM1 HPGD HSD17B4 INSR LHCGR MEN1 NKX2-1 PAX8 PRKAR1A SECISBP2 SLC16A2
SLCO2A1 SMARCAL1 SSTR5 STAG3 THRB TSHR
